# deadenylation-independent decapping of nuclear-transcribed mRNA

Organism: Xenopus tropicalis
Source: Gene Ontology annotations
Aspect: biological process
Evidence codes: IBA biological aspect of ancestor; IEA electronic annotation

Cleavage of the 5'-cap of a nuclear-transcribed mRNA that is independent of poly(A) tail shortening.

Genes annotated directly (4):
- dcp1a (decapping mRNA 1A): involved in, IBA
- dcp1b (decapping mRNA 1B): involved in, IBA
- edc3 (enhancer of mRNA decapping 3): acts upstream of or within, IEA | involved in, IBA
- edc4 (enhancer of mRNA decapping 4): acts upstream of or within, IEA | involved in, IBA

Identifier: GO:0031087
Synonyms: deadenylylation-independent decapping
Parent terms: is a mRNA methylguanosine-cap decapping; part of nuclear-transcribed mRNA catabolic process, deadenylation-independent decay
